Organism: Homo sapiens
Source: Harmonizome dataset KEGG Pathways
Set type: pathway
Association: protein-pathway associations from curated pathways
Measurement: association by literature curation

Genes (20):
- QPRT (quinolinate phosphoribosyltransferase)
- NT5M (5',3'-nucleotidase, mitochondrial)
- AOX1 (aldehyde oxidase 1)
- CD38 (CD38 molecule)
- NT5C (5', 3'-nucleotidase, cytosolic)
- NMNAT1 (nicotinamide nucleotide adenylyltransferase 1)
- NMNAT2 (nicotinamide nucleotide adenylyltransferase 2)
- BST1 (bone marrow stromal cell antigen 1)
- NT5E (5'-nucleotidase ecto)
- NT5C1A (5'-nucleotidase, cytosolic IA)
- NT5C2 (5'-nucleotidase, cytosolic II)
- NNMT (nicotinamide N-methyltransferase)
- NADSYN1 (NAD synthetase 1)
- NT5C1B (5'-nucleotidase, cytosolic IB)
- NNT (nicotinamide nucleotide transhydrogenase)
- ENPP3 (ectonucleotide pyrophosphatase/phosphodiesterase 3)
- NADK (NAD kinase)
- NMNAT3 (nicotinamide nucleotide adenylyltransferase 3)
- NUDT12 (nudix hydrolase 12)
- ENPP1 (ectonucleotide pyrophosphatase/phosphodiesterase 1)

Set: nicotinate and nicotinamide metabolism
Link: http://www.genome.jp/kegg/pathway/hsa/hsa00760.html
